SKHEP1 LIVER
Homo sapiens, Enrichr library Cancer Cell Line Encyclopedia

Set type: genes highly expressed in a cancer cell line relative to other lines
Resource: https://portals.broadinstitute.org/ccle/home

Genes (85):
- MARCHF3
- ADAMTS6 (ADAM metallopeptidase with thrombospondin type 1 motif 6)
- AK5 (adenylate kinase 5)
- ANKRD55 (ankyrin repeat domain 55)
- ANO4 (anoctamin 4)
- ART1 (ADP-ribosyltransferase 1)
- BMPER (BMP binding endothelial regulator)
- C1QC (complement C1q C chain)
- C7 (complement C7)
- C8orf58 (chromosome 8 open reading frame 58)
- CACNG8 (calcium voltage-gated channel auxiliary subunit gamma 8)
- CAVIN2 (caveolae associated protein 2)
- CCBE1 (collagen and calcium binding EGF domains 1)
- CCL27 (C-C motif chemokine ligand 27)
- CDH18 (cadherin 18)
- CHRDL1 (chordin like 1)
- COL13A1 (collagen type XIII alpha 1 chain)
- DGCR5 (DiGeorge syndrome critical region gene 5)
- DNAJB4 (DnaJ heat shock protein family (Hsp40) member B4)
- DSPP (dentin sialophosphoprotein)
- ENPP7 (ectonucleotide pyrophosphatase/phosphodiesterase 7)
- FAM170A (family with sequence similarity 170 member A)
- FLG (filaggrin)
- GARIN4 (golgi associated RAB2 interactor family member 4)
- GPR37L1 (G protein-coupled receptor 37 like 1)
- IGFBP1 (insulin like growth factor binding protein 1)
- IL1RAPL1 (interleukin 1 receptor accessory protein like 1)
- KAAG1 (kidney associated DCDC2 antisense RNA 1)
- KCTD4 (potassium channel tetramerization domain containing 4)
- KIAA1549L (KIAA1549 like)
- KIRREL3 (kirre like nephrin family adhesion molecule 3)
- KRT34 (keratin 34)
- KRTAP4-9 (keratin associated protein 4-9)
- LILRA4 (leukocyte immunoglobulin like receptor A4)
- LINC02901 (long independently transcribed non-coding RNA 2901)
- LINC02907 (long independently transcribed non-coding RNA 2907)
- LINC02915 (long independently transcribed non-coding RNA 2915)
- LOC100128176
- LOC100130938
- LOC100505659
- LOC100506238
- LOC100506553
- LOC100506642
- LOC100506999
- LOC100507146
- LOC100507419
- LOC100507630
- LOC152742
- LOC730755
- LRRC71 (leucine rich repeat containing 71)
- LRTM2 (leucine rich repeat transmembrane protein 2)
- MAMDC2 (MAM domain containing 2)
- MEIOC (meiosis specific with coiled-coil domain)
- MIR503HG (MIR503 host gene)
- MIR646HG (MIR646 host gene)
- MOK (MOK protein kinase)
- MPP4 (MAGUK p55 scaffold protein 4)
- MROH2B (maestro heat like repeat family member 2B)
- MYADML2 (myeloid associated differentiation marker like 2)
- NEMP2 (nuclear envelope integral membrane protein 2)
- ODAD2 (outer dynein arm docking complex subunit 2)
- OXTR (oxytocin receptor)
- PATE1 (prostate and testis expressed 1)
- PCDHB13 (protocadherin beta 13)
- PCDHB6 (protocadherin beta 6)
- PKD1L1-AS1 (PKD1L1 antisense RNA 1)
- POLR3G (RNA polymerase III subunit G)
- PSG5 (pregnancy specific beta-1-glycoprotein 5)
- PXDNL (peroxidasin like)
- RBMY3AP (RNA binding motif protein Y-linked family 3 member A, pseudogene)
- RBP7 (retinol binding protein 7)
- RSPH9 (radial spoke head component 9)
- S1PR1 (sphingosine-1-phosphate receptor 1)
- SIX3 (SIX homeobox 3)
- SLC18A3 (solute carrier family 18 member A3)
- SPAG8 (sperm associated antigen 8)
- TAC4 (tachykinin precursor 4)
- TMEM40 (transmembrane protein 40)
- TPPP2 (tubulin polymerization promoting protein family member 2)
- TXK (TXK tyrosine kinase)
- UACA (uveal autoantigen with coiled-coil domains and ankyrin repeats)
- VSTM1 (V-set and transmembrane domain containing 1)
- WNK4 (WNK lysine deficient protein kinase 4)
- WWC2-AS2 (WWC2 antisense RNA 2)
- ZNF624 (zinc finger protein 624)
